thromboxane A2 receptor activity
Sus scrofa, Gene Ontology annotations

Combining with thromboxane A2 (TXA(2)) and transmitting the signal across the membrane to activate an associated G-protein.

Identifier: GO:0004961
Synonyms: TXA(2) receptor activity; TXA2 receptor activity
Parent terms: is a thromboxane receptor activity
Aspect: molecular function
Evidence codes: IBA biological aspect of ancestor

Genes annotated directly (1):
- TBXA2R (thromboxane A2 receptor): enables, IBA
